ZBED6 (zinc finger BED-type containing 6)
Homo sapiens, ChEA3 tissue library, ovary

Content: genes co-expressed with the factor in samples of this tissue

Co-expressed genes (300):
USP34, ZC3H11A, BIRC6, MACF1, BLTP1, KIDINS220, PLXDC2, PTPN14, ZNF518A, BMPR2, ZBTB20, RP11-311B14.1, PHIP, ATP2B4, INO80D, VPS13C, LPP, KMT2C, ASH1L, SETX, NR2C2, AKAP9, MGA, ZNF292, SYNE2,
EDEM3, AP000769.1, SUCO, PBRM1, ELK4, WDFY3, GTF2I, VCPIP1, AHNAK, UTRN, MON2, ATF7IP, BAZ2B, VPS13D, RBM12B, PBX1, TRIP12, NSD1, LCOR, BICRAL, RP11-420A21.1, NCOA1, RNF152, LNPEP, MED13,
DMXL1, SOS1, SFT2D2, AC104058.1, ZNF33A, LATS1, DDX6, RP11-629O1.3, PRR14L, SPTAN1, ZBTB37, NOTCH2, GOLGB1, UBN2, MKLN1, RIF1, COL1A2, ZMYM2, DICER1, SECISBP2L, DOP1A, IQGAP1, DYRK2, CLOCK, MIA3,
RP11-277I20.2, PPP1R9A, ATM, KDM5B, RP11-301M17.2, AFF4, TNKS2, TNKS, TRIP11, MYO9A, RP11-330C7.3, EFCAB14, ASXL2, HSPE1P13, REV3L, RO60, ZNF678, CDC42BPA, SPG11, SULF1, COL6A3, ZNF407, RP11-1060J15.3, SESN3, PIK3CA,
MTND2P2, HSPE1P11, NIPBL, SNRK, HELZ, ZNF543, RICTOR, CAPN7, ZBTB41, LRBA, RP11-351O1.4, EIF4EBP2, TTC3, WAPL, MTND5P26, RPS27P16, KIF1B, CRYBG3, COL1A1, N4BP2, FBXL4, GXYLT2, IRF2BP2, PATJ, AC003989.3,
EEA1, MBNL3, HAPSTR1, HIVEP2, REST, BNIP3P40, ZNF37A, RP3-509L4.3, FER, ESR1, PJA2, NOTCH2NLA, DENND4C, RALGAPA1, NKTR, ALMS1, FAM204CP, KDM6A, FNBP1L, RP11-627K11.3, ICE1, CEP350, POU2F1, SOS2, STAG1,
SNRPGP18, CDH11, ERBB4, FEM1B, NF1, ARHGAP5, TMEM248, UBR2, SCAF11, MTR, DENND11, ZNF91, TAOK1, DDX17, KCTD12, EPG5, AC019185.3, EPC2, PLCG2, SPRED1, AC024067.1, RC3H1, FNDC3B, PHF3, ZNF704,
DOCK1, JMJD1C, MARF1, EPC1, NEO1, RP11-201O14.1, RNF144A, RAB11FIP2, PLEKHG1, CAMSAP2, RP11-767L7.2, AFF1, ZDHHC17, KDM3B, RP4-744I24.4, UGGT1, PIAS2, ZBTB8OSP1, RRBP1, PIKFYVE, PTP4A1P3, MAN1A2, ZNF680, PCM1, ZNF107,
MGAT4A, UBR3, RP11-129G17.2, LSM1P1, ZNF644, ZNF451, ZNF770, MAP3K1, DCP2, NHLRC2, HIPK3, ZMYM4, UHMK1, HERC1, PDGFD, SNX13, NDUFAF4P4, STAT3, COL3A1, GPCPD1, WDFY1, RP11-379F4.1, HIVEP1, AAK1, ATP5PDP4,
FAM20B, WDR7, MIB1, DNAJC13, RP11-225N10.3, UBXN7, BLTP3A, STON1, RP11-211A18.1, BRD10, PTPRG, ADGRA3, PHC3, FRYL, ZNF808, NUFIP2, ZNF800, AGO1, ZBTB10, RAB22A, CPLANE1, AC002400.1, PUM2, RP11-312B8.2, AKAP11,
ANKIB1, RBAK, UBE3A, TULP4, KIAA0232, HECTD1, CLCN5, XRN1, USP9X, FOXO3, EPM2AIP1, KMT2A, AVL9, LMAN1, TRAPPC11, ATP5MKP1, AC002542.2, RP11-74D7.1, PNRC1, MAP3K2, AC104651.3, RP11-474L11.5, KIAA1143, ZKSCAN1, ADAD1P2,
ZNF805, RLIM, RP11-160A9.3, SMAD2, RP11-629O1.4, MSL2, SP3, ZKSCAN8, ZFYVE9, FGD4, ARHGEF12, FHIP2A, ARL5A, TCF4, ZNF254, PDHA1P1, TP53BP1, RP11-169K17.2, IKZF2, RNF150, GOLGA3, RNF213, RP11-477E3.2, SNTB2, ABCA1
